Organism: Homo sapiens
Source: Enrichr library CellMarker 2024
Set type: marker genes of a cell type
Resource: http://bio-bigdata.hrbmu.edu.cn/CellMarker/

Genes (25):
ATP8B4, AVP, CD34, CLEC3B, CRHBP, CRYGD, ELN, EPAS1, EXD2, FAM124B, FLT3, HOXA3, HOXB6, HTR1F, KCNJ13, KLF1, LAPTM4B, MEIS1, MMRN1, MPL, MSRB3, MYCT1, SPINK2, THY1, VWF

Gene set: Hematopoietic Progenitor Cell Bone Marrow Human
